TRIOBP
Homo sapiens, miEAA, miRTarBase mature

microRNAs (71):
hsa-miR-106a-5p, hsa-miR-106b-5p, hsa-miR-1301-3p, hsa-miR-147a, hsa-miR-150-5p, hsa-miR-17-5p, hsa-miR-186-3p, hsa-miR-20a-5p, hsa-miR-20b-5p, hsa-miR-212-5p, hsa-miR-219b-3p, hsa-miR-26b-5p, hsa-miR-296-3p, hsa-miR-302a-3p, hsa-miR-302b-3p, hsa-miR-302c-3p, hsa-miR-302d-3p, hsa-miR-302e, hsa-miR-302f, hsa-miR-3116, hsa-miR-3194-5p, hsa-miR-3200-3p, hsa-miR-3612, hsa-miR-372-3p, hsa-miR-373-3p,
hsa-miR-3911, hsa-miR-3912-5p, hsa-miR-4312, hsa-miR-4443, hsa-miR-4633-5p, hsa-miR-4691-3p, hsa-miR-4731-5p, hsa-miR-4733-3p, hsa-miR-497-3p, hsa-miR-5047, hsa-miR-5089-5p, hsa-miR-512-3p, hsa-miR-519d-3p, hsa-miR-520a-3p, hsa-miR-520b-3p, hsa-miR-520c-3p, hsa-miR-520d-3p, hsa-miR-520e-3p, hsa-miR-526b-3p, hsa-miR-532-5p, hsa-miR-541-3p, hsa-miR-5582-5p, hsa-miR-5589-5p, hsa-miR-574-5p, hsa-miR-619-5p,
hsa-miR-644a, hsa-miR-650, hsa-miR-6506-5p, hsa-miR-6515-5p, hsa-miR-654-5p, hsa-miR-661, hsa-miR-670-3p, hsa-miR-6715a-3p, hsa-miR-6741-5p, hsa-miR-6748-5p, hsa-miR-6753-5p, hsa-miR-6769a-5p, hsa-miR-6769b-5p, hsa-miR-6778-3p, hsa-miR-6813-3p, hsa-miR-6823-5p, hsa-miR-6867-5p, hsa-miR-6878-3p, hsa-miR-7156-3p, hsa-miR-92a-2-5p, hsa-miR-93-5p
